Relations of Homo sapiens RAB7A in MSigDB transcription factor motif sets, through Pathway Commons

RAB7A has its expression controlled by ATF4; CREB1; E4F1; ELK1; GABPA; GABPB2; GTF3A; LEF1; MAZ; MEIS1; MYOD1; PAX3.